Breast_Miller07_6genes
Homo sapiens, GeneSigDB

Table 5 - Genes most significantly changed according to SAM; Up-regulated

Tissue: Breast
Study organism: Human
Platform: affy_U133A
Source paper: PMID 17885619, Table5b1

Genes (6):
- HTRA1 (HtrA serine peptidase 1)
- CD36 (CD36 molecule (CD36 blood group))
- FUCA1 (alpha-L-fucosidase 1)
- COLEC12 (collectin subfamily member 12)
- MAFB (MAF bZIP transcription factor B)
- KCNMA1 (potassium calcium-activated channel subfamily M alpha 1)
